Organism: Mus musculus
Source: miEAA, miRTarBase mature

microRNAs (1):
mmu-miR-124-3p

microRNA set: Evi5
